Disease: 3-hydroxyisobutyryl-CoA hydrolase deficiency
Species: Homo sapiens
Database: GenCC gene-disease validity submissions
Identifier: MONDO:0009603

Genes (1):
- HIBCH (3-hydroxyisobutyryl-CoA hydrolase): strong (autosomal recessive, Ambry Genetics); definitive (autosomal recessive, ClinGen) PMID:17160907 PMID:24299452; strong (autosomal recessive, Genomics England PanelApp); strong (autosomal recessive, Labcorp Genetics (formerly Invitae)) PMID:17160907 PMID:25251209; 3 more
